GO term: regulation of translational initiation in response to stress
Species: Homo sapiens
Database: Gene Ontology annotations
Description: Any process that modulates the frequency, rate or extent of translation initiation, as a result of a stimulus indicating the organism is under stress.
Identifier: GO:0043558
Synonyms: regulation of translation initiation in response to stress
Parent terms: is a regulation of translational initiation; is a regulation of translation in response to stress
Child terms with annotated genes: regulation of translational initiation by eIF2 alpha phosphorylation (1); negative regulation of translation in response to oxidative stress (1); regulation of translation initiation in response to endoplasmic reticulum stress (4); regulation of translational initiation in response to starvation (1); regulation of cytoplasmic translational initiation in response to stress (1)
Aspect: biological process
Evidence codes: IDA direct assay; ISS sequence or structural similarity

Genes annotated directly (2):
- PPP1CA (protein phosphatase 1 catalytic subunit alpha): involved in, ISS
- PPP1R15A (protein phosphatase 1 regulatory subunit 15A): involved in, IDA PMID:11564868; ISS (part of response to endoplasmic reticulum stress) PMID:11381086

Further genes annotated to more specific terms (7):
NCK2 IMPACT PML EIF2AK3 NCK1 EIF2AK4 DNAJC3
